Organism: Homo sapiens
Source: Harmonizome dataset GDSC Cell Line Gene Expression Profiles
Set type: cell line
Association: gene-cell line associations by differential expression of gene across cell lines
Measurement: gene expression by microarray

High expression (565):
DAZL, STK11, ZNF394, HBD, SELPLG, ZBTB40, WDR4, RBPJL, AGPAT3, CCDC25, APOBEC3A, UBL5, CFHR4, ESYT1, DNASE2, APBA2, GPR25, CLCA3P, XPNPEP1, GET3, ASCL3, RSPH6A, NCOA2, RAD23A, NAALADL1,
SART3, DRD3, SETD1A, ANGPTL3, CYP20A1, SULT1A2, SSX3, ANKRD53, FBRS, MAT2B, SKIC2, VIPR2, GPALPP1, FOXD3, CYP21A2, LRTOMT, RNF34, CIDEB, LTA4H, TACR1, LEP, ANXA2P1, MSH3, SEC14L3, DUSP22,
PLPP3, CLIC5, CLPP, H2AC4, EP300, HNF4G, CHFR, ZNF507, AGK, SLC8A1, TCIRG1, GTF2F1, UBE3B, GIPR, SAMD4B, NPPC, PRKCSH, HBB, EPX, CD320, C5AR2, TPO, LARGE1, PITX3, CD209,
KLK2, NDUFA7, SUGP1, SLC16A10, IRAK4, PPT2, OR2S2, PIK3C3, DSCR4, OR7C2, CHRND, ABHD14A, CNOT4, VDR, IL2RB, SCAMP2, SLC22A14, LMAN1L, CCNK, USP19, CD4, CYP2W1, HIP1, SPTBN5, IKZF3,
APBA3, AKAP5, ARHGEF15, NSMCE2, TAPBP, HBBP1, BUD23, FKBPL, TNXB, CRP, TENT5C, PLAAT2, ZNF592, RAB36, GUSB, TAAR2, TPSD1, B3GAT3, ADRB1, NEURL1, TMED1, ZMYM3, STAT6, NOMO2, ATP13A1,
PDE6B, POLRMT, TSHR, VPS50, RNASET2, FGL2, IL13, CRYGD, NEUROG1, POLR2E, CASP3, HOXB8, MAGEB3, IFI30, MMP26, GCH1, DDN, GPRC5D, IL10, OR7A17, VOPP1, RPAP1, TP73, VENTXP1, ACAD10,
HTR4, DIMT1, SEMA6C, ST7, KCNJ10, VPS33A, TNFRSF17, GDF2, RNF125, MTRR, MAP2K7, GCNT2, NCAM2, PNLIPRP1, RAB4B, CENPO, ASB8, SULT1A1, TUBA1B, NR1H2, ZNF440, GPR173, GCNT4, NR5A1, TMPRSS3,
CDH18, FRG1, PLEKHJ1, TUBA1C, LMBR1L, ASF1B, SAFB, ITM2C, MANEA, PSTPIP1, P4HTM, ZNF257, ZNF174, ACKR5, RPL10L, LOC644450, AMPD1, SHH, ZNF136, CCL19, SNRNP35, PODNL1, KLHL1, SCN10A, RXYLT1,
HHLA2, OR10H1, TLR8, BCORL1, BTN3A2, POLR3B, MXD4, RNF17, CD226, RS1, MAPK8, DRD4, ARL6IP4, DAPP1, HNRNPUL2, TLR6, TADA2A, CTSS, EIF3G, MS4A4A, MAN2B1, CCDC88C, ZBP1, SNX17, RBM17,
GCHFR, KEAP1, UNC93B1, SSX2, MYL2, DDX3X, MOBP, GPR137, E2F2, DLEC1, LTK, LY9, TNP2, FOXO4, CFHR2, OR1A2, CBX6, TSC22D4, TUT1, APEX2, RAB40C, ADGRE3, ATOH1, SSTR5, ATG10,
STRN, NOVA2, FAM53B, YJU2, CCL8, TTTY2, NTN3, CD96, ARL5A, EMP3, FEZF2, GBF1, GRIA4, SLAMF7, ALPK1, ETV7, SLC16A7, GPR37, CCDC33, PPIA, PGC, CNTNAP1, ZFTRAF1, RAB35, MAGEC1,
TTLL2, HLA-A, TAS2R13, ARL6IP5, CCL17, XAB2, CCDC40, FLJ11292, EXTL3, CCR2, KCNJ14, SHPK, PTP4A3, CHST12, SSX5, UBA7, KRT31, MS4A2, ZNF155, SEMA3D, SLC27A5, BTNL2, IGLJ3, HECW1, LOC400655,
IFNG, TUBA3C, BCL7B, GZMA, TGM4, SP4, AANAT, FCN2, ABHD17A, IFNA8, AKR1D1, LARP4, CEP290, ETNPPL, TRAF2, SCP2, RABEP2, SMG7-AS1, GRIN2B, RMND5B, TMEM168, CSH2, LGALS13, CRISP3, HHCM,
HRH3, HDAC7, HLA-E, ZNF266, CAV3, EPHA5, BAGE, IMPG2, CFTR, CDC42SE2, RHO, ADAM20, PPAN, PEX6, CCR3, TNFRSF1B, GPX4, NUDT7, MAGEB1, DDX54, CTRC, CLDN11, TACR3, CORO7, TRAT1,
SLC26A6, CPT2, SBSPON, ACTA1, PMCH, CILP, IL21R, TM7SF2, CYB561D2, MGC4859, SLC66A3, MAP3K20, TTN, SLC22A11, ADAM22, NDUFS7, CCL21, AQP2, SAMSN1, TULP2, SLC34A1, GJC2, SGSH, ADIPOQ, SERPINB9,
ADAMTS20, RAF1, HAO1, MRPL20, PPIL2, TGS1, HARS1, JRK, SUOX, NBN, LHX3, CDON, RPN2, LILRB1, POMC, CASP1, RNF19A, CASP7, DNASE1L2, ORAI2, CNOT7, SPATA20, STX10, ZNF45, NPTX2,
LTB4R, IRF4, LAG3, TBC1D1, LRIT1, FAABTP, HTR5A, GLDC, NUCB1, ELMO1, LOC642236, GALK1, CD38, ILF3, CYTH1, SCNN1G, ACTL7B, DDX24, NAGA, LILRA3, PPP3CC, TECTA, TICAM1, OR1A1, IL5RA,
ELSPBP1, TNFAIP8, KIN, NOTCH2, TNIP2, HMGN3, CYB5R2, AGMAT, HYAL4, CHRNA4, ERC1, HIF3A, TIMELESS, OCM, NAGPA, ADH1A, ADH1B, OGDH, YEATS4, CA6, ADGRG3, TAS2R16, KCNAB3, ASIC4, TECR,
TRAF3IP3, ALDH1L1, BATF, ADD3, RORA, CTAG2, PIK3R2, RPS15, CYP3A43, DEFA5, C8A, NAT2, MAP4K1, GZMH, BNIP1, EXOG, BRDT, FKBP11, TMEM63A, NUAK1, ISG20, MOG, CSRP3, CYP2F1, ATG4A,
SPOCK3, PTPRG, ACSBG1, PRDM1, IL17RB, THAP3, LECT2, PCSK7, REM1, SIL1, ASB4, MCM7, INTS9, STAT2, CSPP1, TBCD, CYP2U1, FLJ20712, FGF7, RNF10, TRIM21, SLC5A5, MFNG, CHAF1A, RFWD3,
SGTA, SLCO1B1, ADAM7, TFDP3, LUZP2, NOAZFP, PCDHA3, LUZP4, APOBEC3C, CCDC102B, COMMD1, IFNA10, OR7A10, SAGE1, ART4, MGC40069, TNFSF9, E2F4, LPAL2, CELA3A, ICAM1, NME6, PNPLA2, ANKRD40, CHAT,
SEMG2, OAZ1, HMHB1, PSEN2, COL11A2, MAN2A2, ALOX15B, OS9, ANKRD26, SSTR1, EYA1, PBOV1, ATP2A1, USF2, GNL3L, NEU3, ACADS, TRIB1, KLF2, CALY, TMPO, SLC17A4, EDA2R, FLJ11710, CD86,
CSN2, SLC8B1, SOHLH2, GLP2R, ITGB7, IFNW1, HLA-B, WRN, NUP210, RAPSN, ADAMTSL2, GREM2, PKN1, PREP, MCOLN1

Low expression (166):
PPP1R13B, NDUFA8, DBN1, PICALM, PHYH, CCDC6, TRPC4AP, ARHGAP17, SCML2, ZCCHC2, PTPN9, CD99, CDC14A, TUBB2A, TESK1, SNN, MAP4K5, APBB2, FADS3, GNAS, FTH1, FN3KRP, SNX13, PLAUR, CHMP3,
HLCS, RNF7, LPGAT1, CETN2, DEK, ZMIZ1, HEY1, MICAL3, TAF12, NUCB2, DHX40, TEAD1, SOX4, BMPR1A, FTH1P5, HK1, RCOR3, HSBP1, BRCC3, PDIA3, CCSER2, DCUN1D4, ZNF609, NCS1, TM9SF2,
RASA2, WASF1, TNS3, GNG11, CHST8, PLCG1, ZNF557, DENND5A, CBX1, KDM5C, CLOCK, TAF1A, PACSIN2, CEP72, PCCA, RAB3GAP2, IGFBP5, PAFAH1B1, ADGRG2, SPATA7, B3GNT2, CDR2, UBL3, MXRA7, IPO5,
KPNA1, G3BP2, RCOR1, RCAN3, CUL4A, RCE1, FBXO3, ZBTB10, ARPC1A, EGR1, ZYX, RIPK1, MTERF4, CRIM1, CBLL1, SLC25A28, TMEM92, SLC5A3, LRRTM2, SMURF2, PGM3, NR1H3, LAMC1, MFHAS1, PSD3,
SDCBP, MOCOS, ARL8B, ACP6, HMGN1, BCL7C, P3H4, CCNJ, KLF6, ZNF32, ELP1, TCF12, EPB41L1, ACVR1B, FEM1B, DLX4, ASPH, MTHFSD, USP12, PEG10, TGFBR2, HOXA2, CHRNE, GAL, PRPF38B,
MED21, IDH1, CDC16, LIN7C, MRPS6, PSRC1, ADORA2A, SLC43A3, RAB27B, FSTL3, CYFIP1, ZNF222, GATA2, PVR, MLF2, SERINC5, SH3BP5, SPTLC1, MLLT10, CAMK2N1, MAP4K3, DUSP12, SYNC, VLDLR, PDLIM2,
GOLGA5, GPX2, KCNJ4, SAR1A, DBNDD2, MYH10, ERCC2, CD9, UAP1, ATP1B1, FGF2, DLGAP4, MRPL18, TAGLN, PIP4K2A, NPTN

Gene list: BC-3
